Gene list: sodium arsenite
Species: Homo sapiens
Database: Harmonizome dataset CTD Gene-Chemical Interactions
Description: An inoganic sodium salt with formula with formula NaAsO2. (Chemical Entities of Biological Interest Ontology, CHEBI_29678)
Link: http://ctdbase.org/detail.go?type=chem&acc=C017947
Set type: chemical
Association: gene-chemical associations by manual literature curation
Measurement: association by literature curation

Genes (666):
TFF1, HSPD1, CD4, MAPT, HSF1, LRRFIP1, HTR3D, FLT3, XPC, TCEAL8, PRMT1, UGT1A6, BACH1, TRAF1, RLN1, CASP3, PARP1, IKBKB, EGF, SELENBP1, GET3, AKR1C1, OLR1, CBS, JAK1,
PLIN1, MAPK11, EGFR, MFAP4, MSH2, PLPPR4, CAT, NFE2L2, PPFIA4, BID, CDKN1A, VWF, NGLY1, SERPINF1, KAT8, SPATS2L, BBC3, AGT, SQSTM1, CDK2, THY1, TNF, CTSB, PRKAA1, CASP9,
CAPN1, CCNA2, FOXO3, GSTA1, BIRC3, NFKB1, APRT, KRT15, P4HB, ATF1, PDX1, KLHL34, MAPK13, FLG, PTK2B, CRYAB, SRM, AOC1, DHFR, VLDLR, MAPK9, CAPN2, CYP19A1, MTOR, MSLN,
PTPN9, DYSF, GLUL, TXN, YES1, CHUK, ZNF607, RNF214, RPS6KC1, SRSF3, MYOD1, TUBA1A, SYNGAP1, CRP, FOSB, TRIB3, PRKCD, KRT18, MIPEP, CSNK2A2, SACK1A, HSPA1A, ARMCX2, EAPP, CYP2D6,
IGF1, PTEN, AKT2, CTNNB1, CAV3, JUNB, GRSF1, ATR, ELK1, G6PD, BSG, WDSUB1, ARHGAP1, MAFG, KBTBD6, IKZF1, KRT17, WRN, CAV1, HLA-B, TUBB, PRDM2, GPHN, IL2, BMP6,
CXCL8, GSTO1, CYCS, MAOA, APEX1, OPTN, NAT1, ENO1, MSH6, GLO1, FUBP1, GAK, FSHB, IRS2, PCYT1B, TNNI3, TNXB, ERN1, NME1-NME2, NOX4, ATF4, OGDH, MYEOV, CCND1, COL1A1,
LCK, EPAS1, TNFSF10, HSP90AB1, CYP1A2, VCP, AHR, E2F1, DYNLL2, CDK4, NR3C1, SHC1, MT1A, KRT5, CYP1A1, EIF2S1, FASLG, MAPK1, KRAS, MAP2K1, HOMER1, TIA1, IFNG, CSNK2A1, PDIA2,
GFAP, ZMYND10, OCLN, CDKN2A, MTF1, VCAM1, MAP3K7, DDR1, TPI1, PPP2CA, CCNB1, PABPC1, GRB2, CYP2E1, CHEK2, MMP2, PRDX6, ITGB3, PSMB10, NR4A1, TACR1, CHAT, ID1, GCLM, NEXN,
DUSP3, PCK2, ARAF, ST18, HSPA5, PCK1, PC, GPX1, NCAPG2, CDK6, RXRA, OGG1, XBP1, IL2RA, ACHE, APAF1, ETFA, ACTA2, UBE2L3, PPP1CA, HLA-C, H3-4, MDGA2, TXNDC5, RPS6KB1,
GLB1, ULK3, TRPV4, P3H4, PTGES3, CDKN1B, APOA4, PLCE1, FEN1, HSPA1B, NF1, PSMB4, TGM4, RPS6KA5, MEF2C, CCL3, FOSL1, MAPK8, CYBA, SPTLC1, CSF2, TAC1, CD1A, TNS4, IL1B,
TLR6, NCF1, AKR1C2, PLEKHS1, PTGS1, CLTC, NEFH, SLC2A4, PTPRK, TH, POU5F1, CDC25A, E2F4, JUN, EP300, BCL3, HAP1, AGO2, BCL2L1, PRG2, PPP1R15A, CFTR, CEP68, MET, HINT1,
GRIA2, PAWR, DLG4, ITGB1, TGFB2, NFKBIA, NR3C2, PXN, PUS3, MBD4, MAPK14, ABCB1, RBM4, IGFBP5, VIM, RANBP1, CALR, YBX1, ALCAM, ERBB2, SSX2, INSR, ATF2, FBP1, MT2A,
DRC4, CASP8, ALDOA, MLH1, EEF2, TERT, GCLC, VEGFA, IL6ST, ESPL1, INS, CREM, DDIT3, ATF5, ALOX5, BIRC5, CASP2, UQCRC1, G6PC1, HSD17B1, ALB, PTTG1, FYN, TTC7A, OVOL1,
MEF2A, AQP9, HPRT1, DMGDH, MAP1LC3A, DAPK1, PITPNM2, DNMT1, WT1, BMAL2, TP63, SLC39A8, CAMK2A, CLDN7, MKI67, VPS8, HMGB2, LCN2, GTF3C5, CDK1, CDX4, KCNAB2, ZNF575, DNMT3B, NQO1,
GADD45A, CDC27, DNMT3A, MGST1, SLC1A3, DAB2IP, KRT8, CD69, ANXA1, RAC1, CCL2, GPX4, CD247, APOE, GRIN2A, CAPRIN1, TGFB1, MYC, TARS1, NR4A2, RAN, ANP32E, HIPK2, NVL, LRPPRC,
SRF, UFL1, TK1, ATF3, RRM1, NEFL, MTHFR, PGAM1, PLAU, HSPBP1, UBE2E1, BCL2L11, NFATC4, RRAS, HSD3B1, CSNK2B, SHH, CD209, GOLGA6L6, CCNA1, PPL, CDC42, CWC22, ABCC1, RAF1,
MAP1LC3B, MAPK3, MDM2, MAPK10, MMP9, HMOX1, CCAR1, TNFRSF21, NCOR2, LGALS1, KEAP1, CBLC, NFKB2, GGA3, MIR200B, NPM1, ANKDD1A, ESR1, ZFAND2A, DARS1, PDHB, TXN2, SORD, NFE2L1, RELA,
ADGRG1, FADD, ADCY2, FTH1, DDIT4, NOX1, SRC, CAMKK2, MCF2L, HSPA8, XPO1, MAPKAPK3, NCF2, PDE4A, KRT1, HNRNPU, UCHL1, BCL2, H2AX, RB1, TBC1D13, SMAD1, CLDN1, EIF4B, XDH,
TARDBP, EML4, PTMA, SMAD2, CEP135, ICAM1, GSK3B, SMAD3, ATM, TWIST1, ERCC1, FOS, AFP, OXTR, PPP4R3A, DNAJB1, MOCS1, PTCH2, ITPR3, PLCG1, PHGDH, ZFP36, ANGPT1, AKT1, CALM3,
SMAD5, MAP2K4, ENTPD1, SOX2, NRAS, XIAP, ANXA5, NES, HSPA4, RBBP4, HOXB2, NOS1, PTGS2, CTSD, SOD2, CCDC18, AS3MT, NOTCH1, NR1I2, RPS25, PDIA3, PROM1, HDAC6, GAPDH, S100A9,
PCNA, MAFK, MYADM, ATP1A4, SASH1, ZBED2, NCAM1, MRAS, STAT1, RNASET2, DNAAF6, CASP7, FHIT, NFKBIB, H2AC20, GSK3A, GSR, KRT10, TUBB3, CDC25B, IHH, NDRG2, ATP5F1B, APP, SLC1A2,
H4C14, CARM1, AKAP9, SNCA, ZNF597, SPARC, PPP1R8, PROM2, EDNRA, NME1, CASP12, CHAF1A, SCFD1, HSPB1, RABGAP1L, HRAS, STAT3, KAZN, MPO, CASP1, ACKR3, SDCBP2, SBNO1, JAK2, FTL,
CYP3A4, UFD1, PTPN6, HSP90B1, EIF2AK3, PHLPP2, GLI2, IRS1, JUND, CD59, NOS2, ACVR1, ATF6, SULT1A1, DEF6, SRRT, TBC1D23, CCT8, FABP5, BRAF, AKR1B1, HNRNPK, HSD17B10, KRT7, BAX,
EIF4EBP1, H4C16, DUSP1, WWOX, OGFR, MAP2K2, TP53, TBC1D5, ALAD, ELAVL1, COL3A1, RPGR, CUL3, EZR, RECK, LORICRIN, IFNA1, PECAM1, EIF2A, GRIA1, KRT13, UBXN1, FAS, PRKAR2B, MAP3K5,
FXR1, NOS3, TNFRSF10B, PTK2, CD44, CLDN4, POLR2A, NANOG, ID3, PTHLH, KRT16, KRT14, ZNF696, CGA, IVL, GSTP1, MMP14, PAX3, CXCL2, SERPINE1, IL4, BAD, CREB1, EVI5L, ABCC2,
ABCB6, EGR1, CEBPB, DUSP4, IL6, CENPA, DMTN, NDRG1, BLVRA, BMI1, PPARG, PRDX1, EIF4A1, MAPKAPK2, CYP2A, LHB, H3C14, EIF4E, PGR, CDC25C, HSPA9, CDH1, CTTN, HIF1A, MAPK12,
PDIA6, GLRA2, IL10, HOXB5, GSTM1, CCNE1, S1PR1, BECN1, NTRK1, CD8A, TGFA, GLI1, INTS13, STAR, GCHFR, SOD1
